# 18281531-Table2

Organism: Homo sapiens
Source: Harmonizome dataset GeneSigDB Published Gene Signatures
Set type: PubMedID
Association: gene-PubMedID associations by PubMedID of publication reporting gene signature
Measurement: association by data aggregation

Genes (13):
CSNK1D, CTNNB1, CTNNBIP1, CXXC4, DVL2, FBXW4, FRAT2, GSK3B, KREMEN2, PPP2R1B, TLE2, TLE3, WIF1

Study: PMID:18281531
Link: http://genesigdb.org/genesigdb/signaturedetail.jsp?signatureId=18281531-Table2
